# HP_TYPE_1_MUSCLE_FIBER_PREDOMINANCE

Organism: Homo sapiens
Source: MSigDB 2026.2.Hs, Human Phenotype Ontology

Type 1 muscle fiber predominance. An abnormal predominance of type I muscle fibers (in general, this feature can only be observed on muscle biopsy). [https://orcid.org/0000-0002-0736-9199]

Members (64):
SELENON UNC13A DPAGT1 GYG1 RYR3 MYF6 TPM3 KLHL41 STIM1 TAMM41 CCDC78 TNNC2 ACTA1 GMPPB MYH2 GDAP1 COL6A1 CFL2 KCNA1 MAP3K20 NEB LAMB2 MB SGCG RYR1
AGTPBP1 LMOD3 CAV3 COLQ RFC4 ALG2 TTN MTMR14 CHRNB1 FXR1 PNPT1 DST DTNA MYL1 COL13A1 BIN1 GARS1 SLC25A12 ACTN2 MYPN SPEG SMN1 GFPT1 POMT1 LRP4
TNNT1 KLHL40 TPM2 GYS1 HMGCR MYH7 DNM2 JPH1 KBTBD13 UNC45B WSB2 ALG14 FKBP14 VCP

Exact source: HP:0003803
